Term: centronuclear myopathy X-linked
Species: Homo sapiens
Database: DISEASES (Jensen lab), knowledge channel; confidence from 1 to 5
Description: A centronuclear myopathy that has material basis in X-linked inheritance of mutations in MTM1 on Xq28.
Identifier: DOID:0111225
Synonyms: CNMX; MTMX; XLCNM; X-linked myotubular myopathies; X-linked myotubular myopathy; XLMTM
Parent terms: is a centronuclear myopathy; is a congenital structural myopathy

Genes annotated directly (1):
- MTM1 (myotubularin 1): confidence 5, MedlinePlus
